BRCA2 (BRCA2 DNA repair associated)
Homo sapiens, TransmiR v3, ChIP-seq

Level 1: binding at a predicted promoter (13):
- hsa-mir-12136
- hsa-mir-1305
- hsa-mir-3140
- hsa-mir-3691
- hsa-mir-4530
- hsa-mir-4757
- hsa-mir-4777
- hsa-mir-5087
- hsa-mir-5088
- hsa-mir-640
- hsa-mir-6799
- hsa-mir-6800
- hsa-mir-6827

Level 2: binding at a promoter supported by high-throughput data (35):
- hsa-mir-1289-1
- hsa-mir-4646
- hsa-mir-612
- hsa-mir-625
- hsa-mir-6766
- hsa-mir-7106
- hsa-mir-6791
- hsa-mir-6804
- hsa-mir-6803
- hsa-mir-6125
- hsa-mir-4755
- hsa-mir-6751
- hsa-mir-555
- hsa-mir-3922
- hsa-mir-210
- hsa-mir-6802
- hsa-mir-4749
- hsa-mir-3611
- hsa-mir-138-1
- hsa-mir-648
- hsa-mir-324
- hsa-mir-6769a
- hsa-mir-1290
- hsa-mir-6132
- hsa-mir-4750
- hsa-mir-766
- hsa-mir-6857
- hsa-mir-578
- hsa-mir-641
- hsa-mir-4695
- hsa-mir-1292
- hsa-mir-1294
- hsa-mir-4651
- hsa-mir-4793
- hsa-mir-6755
